Organism: Homo sapiens
Source: miEAA, NPInter precursor

microRNAs (3):
hsa-mir-6807, hsa-mir-32, hsa-mir-320a

microRNA set: RFWD3
